Organism: Gallus gallus
Source: Gene Ontology annotations
Aspect: biological process
Evidence codes: IBA biological aspect of ancestor; IEA electronic annotation

Genes annotated directly (3):
- NEFM (neurofilament, medium polypeptide): involved in, IBA
- NEFL (neurofilament, light polypeptide): involved in, IBA; IEA
- NEFH (neurofilament heavy polypeptide): involved in, IEA

GO term: neurofilament bundle assembly
The assembly of neurofilaments into bundles, in which the filaments are longitudinally oriented, with numerous crossbridges between them. Neurofilament bundles may be cross-linked to each other, to membrane-bounded organelles or other cytoskeletal structures such as microtubules.
Identifier: GO:0033693
Synonyms: NF bundle assembly
Parent terms: is a intermediate filament bundle assembly
